cone cell pedicle
Gallus gallus, Gene Ontology annotations

A specialized axon terminus which is produced by retinal cone cells. Pedicles are large, conical, flat end-feet (8-10 micrometers diameter) of the retinal cone axon that lie more or less side by side on the same plane at the outer edge of the outer plexiform layer (OPL).

Identifier: GO:0044316
Synonyms: cone pedicle
Parent terms: is a axon terminus
Aspect: cellular component
Evidence codes: IEA electronic annotation

Genes annotated directly (1):
- MPP4 (membrane palmitoylated protein 4): located in, IEA
